# protein binding (part 7 of 15)

Organism: Arabidopsis thaliana
Source: Gene Ontology annotations
Aspect: molecular function
Further genes annotated only to more specific terms: 1285
Evidence codes: IDA direct assay; IPI physical interaction

Binding to a protein.

Genes annotated directly, continued:
- PDE331 (Octicosapeptide/Phox/Bem1p family protein): enables, IPI with RBOHD PMID:37823353
- AT3G03960: enables, IPI with KNAT1 PMID:21868675; IPI with AT5G26360 PMID:21868675
- HSFB3: enables, IPI with AT4G03250 PMID:28650476; IPI with TCP9 PMID:28650476; IPI with TCP4 PMID:28650476; IPI with TCP14 PMID:28650476
- GIF2: enables, IPI with GRF1 PMID:15326298; IPI with GRF1 PMID:28650476; IPI with GRF5 PMID:28650476; IPI with GRF4 PMID:28650476; 4 more
- PP2-A13 (phloem protein 2-A13): enables, IPI with SKP1 PMID:12169662; IPI with AT5G42190 PMID:12169662; IPI with SKP1 PMID:12795696; IPI with AT5G42190 PMID:12795696; 2 more
- AT4G34090: enables, IPI with ATPC1 PMID:25775508
- RPL18: enables, IPI with NIK1 PMID:19112492; IPI with AT5G42950 PMID:28362261
- ATM: enables, IPI with RUG3 PMID:28262819
- GIL1: enables, IPI with BRX PMID:32612234
- AT3G23660: enables, IPI with ERMO2 PMID:25315606
- SNRK2.2: enables, IPI with ABI1 PMID:19407142; IPI with AHG1 PMID:19407142; IPI with ABI2 PMID:19805022; IPI with ABI1 PMID:19805022; 8 more
- AT4G09060: enables, IPI with HSL1 PMID:32612234; IPI with TIFY8 PMID:32612234; IPI with ZML1 PMID:32612234
- DWA1: enables, IPI with DDB1A PMID:18223036; IPI with DDB1B PMID:18223036; IPI with DWA2 PMID:20525848; IPI with DDB1A PMID:20525848; 1 more
- PHYA: enables, IPI with PKS1 PMID:10348744; IPI with NDPK2 PMID:10524631; IPI with PIF3 (occurs in nucleus) PMID:10995393; IPI with PIF3 (occurs in nucleus) PMID:11069292; 20 more
- PHT1;4: enables, IPI with NLA PMID:24122828; IPI with PHO2 PMID:24122829; IPI with PHF1 PMID:24122829
- UBA2A: enables, IPI with UBA1A PMID:12024044
- CRF10 (Integrase-type DNA-binding superfamily protein): enables, IPI with CIPK22 PMID:32612234
- ZFP5: enables, IPI with TCP4 PMID:28650476; IPI with ZFP5 PMID:29335898; IPI with AT3G56390 PMID:29335898
- ATU2AF35A: enables, IPI with AT2G16940 PMID:32612234
- AT2G23530: enables, IPI with CHR1 PMID:41203935
- LBD18: enables, IPI with GIP1 PMID:24484953; IPI with LBD23 PMID:28650476; IPI with ARF19, NPH4, ARF8 PMID:29681137
- VPS60.1: enables, IPI with VPS2.2 PMID:20663085; IPI with EXT-like PMID:20663085; IPI with SKD1 PMID:20663085
- AT3G07480: enables, IPI with MTACP-1, GAMMA CAL2, AGI_LocusCode:ATMG00285 PMID:33768254
- AT4G23050 (PAS domain-containing protein tyrosine kinase family protein): enables, IPI with RCAR1 PMID:32612234; IPI with PYL5 PMID:32612234; IPI with MAX2 PMID:32612234; IPI with KAI2 PMID:32612234
- AT3G44620: enables, IPI with AT2G45820 PMID:32612234
- D6PKL1: enables, IPI with PDK1 PMID:16973627; IPI with PDK1 PMID:21798944; IPI with BRX PMID:32612234
- AT1G77310: enables, IPI with HIRA PMID:25086063
- DREB1A: enables, IPI with GRF1 PMID:28344081; IPI with GRF3 PMID:28344081; IPI with GRF5 PMID:28344081; IPI with GRF10 PMID:28344081; 5 more
- ERF11: enables, IPI with TCP15 PMID:32612234; IPI with TCP3 PMID:32612234
- NGA1: enables, IPI with BRX PMID:21798944; IPI with AT2G21230 PMID:27402171; IPI with BRX PMID:32612234; IPI with HEC2, HEC1 PMID:34586419; 1 more
- ACS6: enables, IPI with ACS4 PMID:14983000; IPI with GRF2 PMID:19452453; IPI with GRF3 PMID:25122152
- ELF4: enables, IPI with ELF3 PMID:21753751
- FBL17: enables, IPI with KRP6 PMID:18948957; IPI with SKP1 PMID:18948957; IPI with AT2G32710 PMID:18948957; IPI with ICK5 (occurs in nucleus) PMID:18948957; 2 more
- MAT3: enables, IPI with GRF3 PMID:21094157
- AT5G18525: enables, IPI with AT3G60920 PMID:25618824
- SIZ1: enables, IPI with SCE1 PMID:18502747; IPI with AT1G17790 PMID:18502747; IPI with GTE3 PMID:18502747
- GAUT7: enables, IPI with GAUT6 PMID:33072156; IPI with LGT5 PMID:33072156; IPI with GAUT1 PMID:33072156
- SUB: enables, IPI with QKY (occurs in plasma membrane) PMID:24173806; IPI with AT5G16220 PMID:24173806; IPI with QKY (occurs in plasmodesma) PMID:25256344; IPI with AT1G69990 PMID:29320478; 19 more
- AT1G52730: enables, IPI with MYB30 PMID:37105379
- AUR3: enables, IPI with AT4G39630 PMID:32461300
- ASG2: enables, IPI with DDB1A PMID:26147561; IPI with HDA9 PMID:28663238
- AT3G56900: enables, IPI with RAE1 PMID:21189294; IPI with AT2G41710 PMID:32612234
- FBA6: enables, IPI with TRX1 PMID:21782461; IPI with TRX3 PMID:21782461; IPI with GAPC1 PMID:23316205; IPI with VDAC3 PMID:23316205
- PEN3: enables, IPI with CAM8 PMID:26315018; IPI with SOS3 PMID:26315018; IPI with CAM3 PMID:26315018; IPI with TCH3 PMID:26315018; 5 more
- HAI3: enables, IPI with DOG1 PMID:32612234; IPI with MYB73 PMID:32612234; IPI with PYL4 PMID:32612234; IPI with PYL7 PMID:32612234; 10 more
- bZIP2: enables, IPI with BZO2H3 PMID:16709202; IPI with BZO2H1 PMID:16709202; IPI with BZIP9 PMID:16709202; IPI with BZIP53 PMID:16709202; 3 more
- SCA3: enables, IPI with GRF2 PMID:19452453
- MET1: enables, IPI with MEA PMID:23146178; IPI with RPT2a PMID:37795677
- HAM3: enables, IPI with UniProtKB:Q6YKB1 PMID:16673933; IPI with UNE16 PMID:21798944; IPI with UNE16 PMID:28650476; IPI with APL PMID:28650476
- AT3G43230: enables, IPI with ELC PMID:36260289
- DCP1: enables, IPI with DCP2 PMID:17158604; IPI with DCP5 PMID:19855049; IPI with DCP2 PMID:22407295; IPI with DCP5 PMID:22407295; 6 more
- FC2: enables, IPI with RSZ22 PMID:10593939; IPI with RSZ21 PMID:10593939; IPI with SCL33 PMID:10593939
- DCP5: enables, IPI with DCP2 PMID:19855049; IPI with UniProtKB:Q9SJF3 PMID:19855049; IPI with UniProtKB:Q9SJF3 PMID:22407295; IPI with AT2G45620 PMID:33637717; 1 more
- TIR1: enables, IPI with SKP1 PMID:10398681; IPI with CUL1 PMID:10398681; IPI with AT5G42190 PMID:10398681; IPI with AXR3 PMID:11713520; 16 more
- TEM1: enables, IPI with GI PMID:21709243
- AT5G18650: enables, IPI with AT1G64460 PMID:32788299
- AT5G08450: enables, IPI with HD1 PMID:24058159; IPI with HDA6 PMID:24058159
- TGA1: enables, IPI with NPR1 PMID:10659709; IPI with NPR1 PMID:12953119; IPI with TGA10 PMID:16731568; IPI with TGA9 PMID:16731568; 12 more
- CYCD3;2: enables, IPI with AT1G01970 PMID:20706207; IPI with ELF8 PMID:20706207; IPI with CKS1 PMID:20706207; IPI with CKS2 PMID:20706207; 6 more
- SWEET16: enables, IPI with SWEET17 PMID:24027245; IPI with SWEET1 PMID:24027245; IPI with SWEET7 PMID:24027245; IPI with SWEET8 PMID:24027245; 1 more
- BCAT-1: enables, IPI with GRF2 PMID:19452453
- MLP423: enables, IPI with SAP18 PMID:41109507
- ABF2: enables, IPI with ARIA PMID:15516505; IPI with CPK32 PMID:16299177; IPI with OST1 PMID:19924127; IPI with TPPI PMID:32167237
- NAC044: enables, IPI with RBR1 PMID:38321589
- BLH4: enables, IPI with KNAT1 PMID:15781858; IPI with STM PMID:15781858; IPI with KNAT1 PMID:28650476; IPI with STM PMID:28650476; 6 more
- AT3G56740: enables, IPI with AT1G17780 PMID:29313416; IPI with AT2G32240 PMID:30606781
- IAA33: enables, IPI with IAA16 PMID:21734647; IPI with IAA20 PMID:21734647; IPI with ARF19 PMID:21734647; IPI with ARF16 PMID:21734647; 38 more
- AT3G10190 (Calcium-binding EF-hand family protein): enables, IPI with CERK1 PMID:25036661
- AMS: enables, IPI with MYB80 PMID:27460657; IPI with MYB80 PMID:30018171
- PREP1: enables, IPI with UniProtKB:P17614 PMID:19646442
- FTSZ2-2: enables, IPI with FTSZ1-1 (occurs in chloroplast) PMID:16146521; IPI with ARC6 PMID:19995726; IPI with FTSZ2-1 PMID:22823492; IPI with FTSZ1-1 PMID:22823492; 3 more
- CRY2: enables, IPI with PHYB (occurs in nucleus) PMID:11089975; IPI with COP1 PMID:11509693; IPI with CIB1 PMID:18988809; IPI with COP1 PMID:20624951; 21 more
- CSI1: enables, IPI with CESA1 PMID:20616083; IPI with CEV1 PMID:20616083; IPI with CESA6 PMID:20616083; IPI with CEV1 PMID:24368796; 2 more
- RH36 (RNA helicase 36): enables, IPI with AT3G56510 PMID:20738726
- SWEET7: enables, IPI with SWEET17 PMID:24027245; IPI with SWEET8 PMID:24027245; IPI with SWEET13 PMID:24027245; IPI with SWEET16 PMID:24027245; 1 more
- AT4G30840: enables, IPI with RAE1 PMID:21189294
- AT3G13830: enables, IPI with SK4 PMID:23166809; IPI with SKP1 PMID:23166809; IPI with AT5G42190 PMID:23166809
- AT5G08630: enables, IPI with CHR11, CHR17 PMID:32358072
- TH7: enables, IPI with GPT1 PMID:32111666
- ASAT1 (acyl-CoA sterol acyl transferase 1): enables, IPI with ROC4 PMID:18845687
- AT5G27944: enables, IPI with AT5G49420 PMID:28650476
- LHW: enables, IPI with AT1G29950 PMID:40963835; IPI with AT5G50010 PMID:40963835; IPI with SAC51 PMID:40963835
- AT3G22550: enables, IPI with KIN10 PMID:35385724; IPI with RAPTOR1 PMID:35385724
- AMSH3: enables, IPI with VHA-A PMID:20543027; IPI with AT3G09440 PMID:20543027; IPI with HSC70-1 PMID:20543027; IPI with PATL1 PMID:20543027; 4 more
- UPB1: enables, IPI with LGO, SIM PMID:31445703
- ZYP1b: enables, IPI with GRF2 PMID:19452453; IPI with AT4G18490 PMID:40579437
- AT2G31810: enables, IPI with CSR1 PMID:28388946
- AT5G16300: enables, IPI with AT1G73430 PMID:27448097; IPI with AT5G11980 PMID:27448097
- CB5-B (cytochrome B5 isoform B): enables, IPI with BI1 (occurs in perinuclear region of cytoplasm; occurs in endoplasmic reticulum) PMID:19054355; IPI with KCR1 PMID:30604175; IPI with AT3G06460 PMID:30604175; IPI with AT3G06470 PMID:30604175; 2 more
- HDA14: enables, IPI with PP2A-2 PMID:22404109
- MMZ3: enables, IPI with UBC36 PMID:18178771; IPI with UBC35 PMID:18178771
- AT5G44150: enables, IPI with RST1, AT5G10630 PMID:31455787; IPI with RST1 PMID:31455787
- ADF1: enables, IPI with AT3G53310 PMID:32391591; IPI with WRKY29 PMID:40894644; IPI with WRKY48 PMID:40894644
- CAF1b: enables, IPI with AT1G02080 PMID:31093672
- AT1G47340: enables, IPI with SKP1 PMID:23166809; IPI with SK9 PMID:23166809; IPI with AT5G42190 PMID:23166809
- CTC1 (conserved telomere maintenance component 1): enables, IPI with STN1 PMID:19854131
- RPL24A: enables, IPI with AT5G61200 PMID:19745810; IPI with AT4G31420 PMID:24038679; IPI with FZF PMID:24603461
- AT3G58380: enables, IPI with HYL1 PMID:32612234; IPI with ZML2 PMID:32612234
- AT1G75340: enables, IPI with RAE1 PMID:21189294; IPI with IAA28 PMID:32612234
- CRF7: enables, IPI with CRF7 PMID:21705390; IPI with CRF8 PMID:21705390; IPI with CRF5 PMID:21705390; IPI with CRF6 PMID:21705390; 4 more
- CPR5: enables, IPI with NUP155 PMID:27569911
- UNE12: enables, IPI with KNAT1 PMID:32612234; IPI with EBF1 PMID:32612234; IPI with AT1G27660 PMID:34007039; IPI with AT1G31050 PMID:34007039; 6 more
- BZIP61: enables, IPI with bZIP43 PMID:17719007; IPI with VIP1 PMID:17719007; IPI with AT2G40620 PMID:27896439
- AT3G27490: enables, IPI with AXR3 PMID:26611158; IPI with ARF10, ARF16 PMID:26611158
- HSFA3: enables, IPI with OFP13 PMID:28650476; IPI with HSFC1 PMID:28650476
- ACBP1: enables, IPI with RAP2.12 PMID:22020282; IPI with PLDALPHA1 PMID:23448237; IPI with SMO1-1 PMID:28500265; IPI with SMO1-1 (occurs in endoplasmic reticulum) PMID:28500265; 2 more
- ACA8: enables, IPI with UniProtKB:P62157 PMID:16267044
- WRKY45: enables, IPI with ZML1 PMID:28650476; IPI with TCP4 PMID:28650476; IPI with AT3G11100 PMID:28650476; IPI with AT1G35560 PMID:28650476; 2 more
- VPS54: enables, IPI with HIT1 PMID:21398432
- BZIP17: enables, IPI with BZIP28 PMID:20207753
- AT2G04230: enables, IPI with SK4 PMID:23166809; IPI with SK3 PMID:23166809; IPI with AT5G42190 PMID:23166809
- ATN: enables, IPI with POK1 PMID:16682350; IPI with POK1 PMID:19011093
- AT1G80910: enables, IPI with AT2G28390 PMID:24824487
- HT1: enables, IPI with OST1 PMID:25599916; IPI with MPK4 PMID:27694184; IPI with MPK12 PMID:27694184; IPI with MPK12 PMID:27923039; 2 more
- BG_PPAP: enables, IPI with PDLP7 PMID:38735789
- ROPGAP3: enables, IPI with RAC10 PMID:30069009
- APC6: enables, IPI with CAK4 PMID:20706207; IPI with ENO1 PMID:20706207; IPI with AT3G20390 PMID:20706207; IPI with UEV1D-4 PMID:20706207; 1 more
- AT3G01435: enables, IPI with MED6 PMID:17560376; IPI with HUB1 PMID:21798944; IPI with MED6 PMID:30793213; IPI with MED22B PMID:30793213
- DFR: enables, IPI with TT4 PMID:10536025; IPI with TT4 PMID:21669202
- NGA4: enables, IPI with BBX26 PMID:28650476; IPI with INO PMID:28650476; IPI with GPRI1 PMID:28650476
- RSH3: enables, IPI with AGC1.7 PMID:16973627; IPI with PDK1 PMID:16973627
- GI: enables, IPI with SPY PMID:15155885; IPI with LKP2 PMID:17704763; IPI with ZTL PMID:17704763; IPI with FKF1 PMID:17704763; 17 more
- XRI1: enables, IPI with AT1G32530 PMID:19187040
- CRLK1: enables, IPI with MEKK1 PMID:20724845
- BBX26: enables, IPI with AT1G04445 PMID:28650476; IPI with AT4G37180 PMID:28650476; IPI with NGA4 PMID:28650476; IPI with ZFP8 PMID:28650476; 17 more
- S6K2: enables, IPI with TAP46 PMID:25399018; IPI with AT5G63190 PMID:29084871
- MPK19: enables, IPI with MYB73 PMID:32612234; IPI with AS1 PMID:32612234; IPI with AT1G35560 PMID:32612234; IPI with RGA1 PMID:32612234
- ARF1: enables, IPI with GDAP1 PMID:17307898; IPI with MYB77 PMID:17675404; IPI with ARF18 PMID:22096563; IPI with ARF9 PMID:22096563; 5 more
- SAUR15: enables, IPI with AT3G17090 PMID:32612234; IPI with AT5G02760 PMID:32612234
- BLOS2: enables, IPI with BLOS1 PMID:20971704; IPI with SNX1 PMID:20971704
- CSN5B: enables, IPI with CYT1 PMID:23424245; IPI with AT2G47880 PMID:32612234; IPI with AXR3 PMID:32612234; IPI with GID1B PMID:32612234; 2 more
- IBR5: enables, IPI with MPK12 PMID:19000167; IPI with MPK12 PMID:27923039; IPI with WRKY68 PMID:32612234; IPI with SK4 PMID:32612234; 4 more
- mtHsc70-1: enables, IPI with AT5G06410 PMID:19865480; IPI with GFA2 PMID:37294615
- DUF7: enables, IPI with ABAP1 PMID:26538092; IPI with TFL2 PMID:26538092; IPI with ARIA PMID:26538092
- WRKY41: enables, IPI with MYB73 PMID:32612234; IPI with WRKY38 PMID:32612234; IPI with AT5G11010 PMID:32612234; IPI with AT1G35560 PMID:32612234; 2 more
- AT4G17200 (F-box and associated interaction domains-containing protein): enables, IPI with AT5G42190 PMID:23166809
- KAT3: enables, IPI with CIPK23 PMID:22548784; IPI with OZS1 PMID:27002025
- AT4G28650: enables, IPI with AT4G28650 PMID:26863186; IPI with AT5G45840 PMID:26863186; IPI with UniProtKB:C0LGU7 PMID:26863186; IPI with LURE1.2 PMID:26863186; 2 more
- BLH1: enables, IPI with STM PMID:15781858; IPI with KNAT6 PMID:15781858; IPI with KNAT2 PMID:17873098; IPI with KNAT2 PMID:28650476; 3 more
- TWD1: enables, IPI with ABCB1 PMID:14517332; IPI with ABCC1 PMID:15133126
- VTI1B: enables, IPI with SYP41 PMID:15919093; IPI with AT2G43160 PMID:17277094; IPI with AT1G71410 PMID:28751315
- AT1G16640 (AP2/B3-like transcriptional factor family protein): enables, IPI with AT4G03250 PMID:28650476; IPI with TCP14 PMID:28650476
- FAH2: enables, IPI with CB5-A PMID:19054355
- SPA4: enables, IPI with COP1 PMID:12887588; IPI with CO PMID:16854975; IPI with COL1 PMID:16854975; IPI with COL1 PMID:18812498; 5 more
- CUL3: enables, IPI with BPM3 PMID:15618422; IPI with BPM1 PMID:15618422; IPI with RBX1 PMID:15618422; IPI with RBX1 PMID:15659098; 16 more
- RBK1: enables, IPI with MPK1 PMID:28710770
- EML1: enables, IPI with EDM2 PMID:21830950
- ROC7: enables, IPI with RCN1 PMID:10628867
- ANX2: enables, IPI with RALFL4, AT2G21480, RALFL19, AT4G39110 PMID:29242234
- BLOS1: enables, IPI with BLOS2 PMID:20971704; IPI with SNX1 PMID:20971704
- RHS16: enables, IPI with AT4G39270 PMID:29320478; IPI with AT2G28960 PMID:29320478; IPI with GSO1 PMID:29320478; IPI with AT4G31250 PMID:29320478; 8 more
- APRR2: enables, IPI with CAM9 PMID:20627089; IPI with CAM8 PMID:20627089
- PP2C74: enables, IPI with KIN10 PMID:22449965; IPI with UniProtKB:B9DFC1 PMID:22449965; IPI with ABI1, ABI2 PMID:40170353
- HTA11: enables, IPI with SWC2 PMID:17470967
- AT1G64460: enables, IPI with AT5G18650 PMID:32788299
- BPC6: enables, IPI with BPC4 PMID:21347358
- AT3G03970: enables, IPI with AT3G03970 PMID:24891605; IPI with SUN1 PMID:24891605; IPI with SUN2 PMID:24891605; IPI with SUN1 PMID:27630107; 1 more
- HDG10: enables, IPI with AT1G72570 PMID:25564655; IPI with ANT PMID:25564655; IPI with BBM PMID:25564655
- RBOH F: enables, IPI with OST1 PMID:19716822; IPI with SRC2 PMID:23872431
- AT3G29240: enables, IPI with CLPC1 PMID:35065075
- PP2-B7: enables, IPI with SKP1 PMID:23166809; IPI with AT5G42190 PMID:23166809
- AT1G16020: enables, IPI with AT2G28390 PMID:24824487
- AT2G01540: enables, IPI with FER PMID:36527240
- PAPS2: enables, IPI with CPSF100 PMID:12602868; IPI with CPSF30 PMID:16897494; IPI with CPSF100 PMID:16897494; IPI with CPSF30 PMID:18479511; 1 more
- MYB3R-3: enables, IPI with CDC2 PMID:26069325; IPI with ATE2F2 PMID:26069325; IPI with RBR1 PMID:26069325; IPI with AT3G18210 PMID:32612234
- AT3G46320: enables, IPI with VIM1 PMID:17242155; IPI with MBD9 PMID:19419532; IPI with ESC PMID:24218605
- TTG1: enables, IPI with GL3 PMID:11063707; IPI with GL3 PMID:12917293; IPI with GL3 PMID:14561633; IPI with TT8 PMID:15255866; 14 more
- AT1G20110: enables, IPI with CPL1 PMID:18541146; IPI with IRT1 PMID:24843126; IPI with ELC, ELC-Like PMID:25438943; IPI with PYR1 PMID:27495812; 1 more
- GDU3: enables, IPI with AT5G23710 PMID:32612234
- AT3G57710: enables, IPI with ZAR1 PMID:26355215; IPI with APK2A PMID:30948526; IPI with ZAR1 PMID:30948526; IPI with AT4G08850 PMID:39577458
- CBL9: enables, IPI with SIP4 PMID:14730064; IPI with CIPK1 PMID:14730064; IPI with CIPK23 (occurs in plasma membrane) PMID:14730064; IPI with SIP1 PMID:14730064; 25 more
- AT3G58640: enables, IPI with OST1 PMID:37226855
- AT3G55580: enables, IPI with AT3G55580 PMID:26393916; IPI with AT5G59690 PMID:26393916
- emb1644: enables, IPI with MYB73 PMID:32612234
- HK1: enables, IPI with AHP2 PMID:10930573; IPI with ATAF2 PMID:18642946
- AT4G11560: enables, IPI with MOM PMID:27113777; IPI with AT3G02890 PMID:28808009; IPI with AT3G02890 PMID:33277495; IPI with AT5G16680 PMID:33277495; 12 more
- AT2G34010: enables, IPI with TPL PMID:23444332
- DEL1: enables, IPI with PMH1 PMID:20706207; IPI with AT4G16630 PMID:20706207; IPI with AT3G11100 PMID:28650476
- RR14: enables, IPI with UniProtKB:Q67XQ1 PMID:16965536; IPI with HK2 PMID:16965536; IPI with AHP3 PMID:16965536; IPI with AHP2 PMID:16965536; 28 more
- PP2-B14 (phloem protein 2-B14): enables, IPI with VIP1 PMID:20227663; IPI with SKP1 PMID:20227663
- TRX1 (thioredoxin H-type 1): enables, IPI with FBA6 PMID:21782461; IPI with AT3G03270 PMID:27251529; IPI with BUD2 PMID:32612234; IPI with STOP1 PMID:37936326
- AT5G18600: enables, IPI with AHBP-1B PMID:22207719
- ATBFRUCT1 (Glycosyl hydrolases family 32 protein): enables, IPI with UniProtKB:O49908 PMID:20858733
- Pnsl5: enables, IPI with HK2 PMID:18642946
- bZIP44: enables, IPI with BZO2H3 PMID:16709202; IPI with BZO2H1 PMID:16709202; IPI with bZIP1 PMID:16709202; IPI with BZIP9 PMID:16709202; 8 more
- AT4G18570: enables, IPI with AN (occurs in microtubule) PMID:35975703; IPI with ERH3 (occurs in microtubule) PMID:35975703
- ROP2: enables, IPI with SPK1 PMID:17267444; IPI with SPK1 PMID:18308939; IPI with FER PMID:20876100; IPI with AT3G03270 PMID:27251529
- ARAC9: enables, IPI with SPK1 PMID:17267444
- AT5G66330 (Leucine-rich repeat (LRR) family protein): enables, IPI with NAC097 PMID:21245844
- ERD1: enables, IPI with CLPC1 PMID:35065075
- IAA8: enables, IPI with IAA16 PMID:21734647; IPI with IAA18 PMID:21734647; IPI with IAA19 PMID:21734647; IPI with IAA20 PMID:21734647; 58 more
- TOP1ALPHA: enables, IPI with GRF2 PMID:19452453; IPI with AT4G26630 PMID:25387881
- AT5G58800: enables, IPI with NPR3 PMID:32612234
- emb2410: enables, IPI with Tic20-I PMID:30464337; IPI with TIC110 PMID:30464337; IPI with TOC75-III PMID:30464337; IPI with TIC40 PMID:30464337
- PRK: enables, IPI with GAPA, CP12-2 PMID:16258009; IPI with CP12-2 PMID:16258009; IPI with CP12-2 PMID:17947231
- TCH3: enables, IPI with PID PMID:12857841; IPI with PEN3 PMID:26315018
- AT2G01600: enables, IPI with VAMP721 PMID:32968023
- VPS28-2 (Vacuolar protein sorting-associated protein VPS28 family protein): enables, IPI with VPS37-1 PMID:21442383
- AT1G78020: enables, IPI with KIN10 PMID:29406622; IPI with KIN11 PMID:29406622
- TTN9 (titan9): enables, IPI with AT2G04235, AT3G27520 PMID:41203881
- EXO70H1: enables, IPI with SEC15B PMID:21199889; IPI with SEC5A PMID:21199889; IPI with EXO70B2 PMID:21199889; IPI with SEC3A PMID:21199889; 2 more
- SOS2: enables, IPI with SOS3 PMID:10725350; IPI with SOS3 PMID:11006339; IPI with SOS3 PMID:11402167; IPI with CBL1 PMID:11402167; 17 more
- TOC159 (translocon at the outer envelope membrane of chloroplasts 159): enables, IPI with UniProtKB:P69249 PMID:14765117; IPI with TOC34 PMID:14765117; IPI with DAL1 PMID:23118188; IPI with AT2G26500 PMID:24736607; 34 more
- CRF11: enables, IPI with CIPK22 PMID:32612234
- AT2G40620: enables, IPI with AT3G05830 PMID:27630107; IPI with BZIP34 PMID:27896439; IPI with BZIP61 PMID:27896439; IPI with SR1 PMID:32612234; 2 more
- AT3G63400: enables, IPI with SR34 (occurs in nuclear speck) PMID:15166240; IPI with SCL28 (occurs in nuclear speck) PMID:15166240; IPI with SCL30 (occurs in nuclear speck) PMID:15166240; IPI with SR45 PMID:15166240; 1 more
- AT1G53430: enables, IPI with AT3G50230 PMID:29320478; IPI with RLK902 PMID:29320478
- RABE1c: enables, IPI with PIP5K2 PMID:19903693; IPI with AT4G17720 PMID:21798944; IPI with AT4G17720 PMID:32612234; IPI with PYL4 PMID:33775364
- bZIP48: enables, IPI with HB21 PMID:28650476; IPI with TCP10 PMID:28650476; IPI with TCP4 PMID:28650476; IPI with PTF1 PMID:28650476
- CAK1AT: enables, IPI with CAK4 PMID:20706207; IPI with AT1G67580 PMID:20706207
- MBR1 (RING/U-box superfamily protein): enables, IPI with UBC11 PMID:22992513; IPI with PFT1 PMID:22992513
- FBS4: enables, IPI with SKP1 PMID:34817930
- HK2: enables, IPI with UniProtKB:Q67XQ1 PMID:16965536; IPI with AHP5 PMID:16965536; IPI with RR14 PMID:16965536; IPI with HK3 PMID:16965536; 14 more
- HDT4: enables, IPI with BRX PMID:32612234
- CDKB2;2: enables, IPI with CAM6 PMID:17360592; IPI with AT1G51650 PMID:20706207; IPI with AT2G05830 PMID:20706207; IPI with PMH1 PMID:20706207; 1 more
- SCRM2: enables, IPI with SPCH PMID:18641265; IPI with MPK6 PMID:32612234
- FKBP13: enables, IPI with UniProtKB:P0AA25 (occurs in chloroplast thylakoid lumen) PMID:20049866; IPI with MYB73 PMID:32612234
- RD21B: enables, IPI with PDIL1-1 PMID:18676877; IPI with AT2G43120 PMID:24947605; IPI with AT1G72290 PMID:26160583
- AT2G23300: enables, IPI with AT5G45780 PMID:29320478; IPI with AT2G23950 PMID:29320478; IPI with AT5G63710 PMID:29320478
- MCD1: enables, IPI with MIND PMID:19135368; IPI with ARC6 PMID:29967285; IPI with FTSZ2-1 PMID:29967285
- AT2G43220: enables, IPI with AT4G03250 PMID:28650476
- PRA7: enables, IPI with AT4G17720 PMID:32612234
- AT1G28280: enables, IPI with MPK3 PMID:24750137; IPI with MPK6 PMID:24750137
- AT5G65000: enables, IPI with AT4G17085 PMID:35285523
- COP1: enables, IPI with CIP8 PMID:10488108; IPI with HY5 PMID:10990463; IPI with HY5 PMID:11226162; IPI with STH PMID:11226162; 43 more
- ARAC5: enables, IPI with UniProtKB:Q9SFC6 PMID:10798620; IPI with ROPGEF8 PMID:17218277; IPI with SPK1 PMID:18308939
- LRX3 (Leucine-rich repeat (LRR) family protein): enables, IPI with AT1G31440 PMID:11701884
- AGL24: enables, IPI with AP1 PMID:11439126; IPI with AGL16 PMID:15805477; IPI with AP1 PMID:15805477; IPI with AGL14 PMID:15805477; 12 more
- AT1G31440: enables, IPI with MAP65-1 PMID:11701884; IPI with AT4G12780 PMID:11701884; IPI with LRX3 PMID:11701884
- AT1G54610: enables, IPI with CAM7 PMID:17360592
- AT2G46550: enables, IPI with PYL6 PMID:32612234
- AT4G39780: enables, IPI with BPM1 PMID:19843165; IPI with BPM3 PMID:32612234; IPI with BPM5 PMID:32612234; IPI with BPM1 PMID:32612234
- FUM2: enables, IPI with GRF2 PMID:19452453
- NRB4: enables, IPI with WRI1 PMID:27246098; IPI with MYB63 (occurs in nucleus) PMID:29341856; IPI with AT2G20100 (occurs in nucleus) PMID:29341856
- AT1G24310: enables, IPI with RAE1 PMID:21189294
- REF6: enables, IPI with BES1 PMID:18467490
- AT2G42660: enables, IPI with BBX26 PMID:28650476
- RTM3: enables, IPI with RTM1 PMID:20584941
- AT1G51820: enables, IPI with AT1G25320 PMID:29320478; IPI with AT5G01890 PMID:29320478; IPI with CLV1 PMID:29320478
- AT1G18720: enables, IPI with ABI1 PMID:33568285
- PTAC6 (plastid transcriptionally active 6): enables, IPI with MDA1 PMID:31128276; IPI with MYB73 PMID:32612234; IPI with HSL1 PMID:32612234; IPI with TIFY8 PMID:32612234; 3 more
- NOL: enables, IPI with PPH PMID:22366162
- MYB101: enables, IPI with AT1G67340 PMID:32612234
- BPM2: enables, IPI with RAP2.4 PMID:19843165; IPI with MYB56 PMID:25343985
- AT2G47890 (B-box type zinc finger protein with CCT domain-containing protein): enables, IPI with NF-YC8 PMID:28650476
- ANK6: enables, IPI with SIGE PMID:21123745; IPI with PIF3 PMID:27143545; IPI with AT3G49080 PMID:29312411; IPI with MYB73 PMID:32612234; 1 more
- AT4G28840: enables, IPI with TPL PMID:23444332
- JAZ5: enables, IPI with MYC2 PMID:19309455; IPI with NINJA PMID:20360743; IPI with NINJA PMID:21798944; IPI with UniProtKB:Q6VE93 PMID:24204266; 10 more
- AT1G07705: enables, IPI with AT1G02080 PMID:31093672
- FY: enables, IPI with CPSF100 PMID:17008405; IPI with DDB1A PMID:18223036; IPI with DDB1B PMID:18223036; IPI with CPSF100 PMID:18479511; 2 more
- AT5G43670: enables, IPI with ERMO2 PMID:25315606
- ALA1: enables, IPI with GRF2 PMID:19452453
- THY-1: enables, IPI with LST8-1 PMID:21798944; IPI with LST8-1 PMID:30833711; IPI with LST8-1 PMID:39307424
- RBCS3B: enables, IPI with TIFY8 PMID:32612234
- SPA3: enables, IPI with COP1 PMID:12887588; IPI with CO PMID:16854975; IPI with COL1 PMID:16854975; IPI with COL1 PMID:18812498; 3 more
- AT1G04650: enables, IPI with AT3G27120 PMID:29608566
- AT4G31080: enables, IPI with RHD3 PMID:32616662
- HSL1: enables, IPI with HD1 PMID:23362207; IPI with DRIP2 PMID:28650476; IPI with ARF18 PMID:28650476; IPI with UniProtKB:A0ME58 PMID:32612234; 40 more
- RPT2a (regulatory particle AAA-ATPase 2A): enables, IPI with MET1 PMID:37795677
- AGL42 (AGAMOUS-like 42): enables, IPI with AGL21 PMID:15805477; IPI with AGL21 PMID:28650476
- EMB1968 (ATPase family associated with various cellular activities (AAA)): enables, IPI with PME31 PMID:21798944; IPI with NPR1 PMID:32612234; IPI with RCN1 PMID:32612234; IPI with HSL1 PMID:32612234; 5 more
- EGY3: enables, IPI with CSD2 PMID:34260941
- ILR3: enables, IPI with BTS PMID:20675571; IPI with BTS PMID:25452667; IPI with PYE PMID:25452667; IPI with bHLH121 PMID:31776233
- SRF7: enables, IPI with GSO1 PMID:29320478; IPI with AT1G29730 PMID:29320478; IPI with AT4G22730 PMID:29320478; IPI with ERL2 PMID:29320478; 2 more
- SCL3: enables, IPI with RGA1 PMID:21245327; IPI with ISU1 PMID:21798944; IPI with JKD PMID:24821766; IPI with IDD4 PMID:24821766; 6 more
- EBP: enables, IPI with ACBP2 PMID:15159625; IPI with ACBP4 PMID:18836139; IPI with ACBP4 (occurs in nucleus) PMID:18836139; IPI with TGA4 PMID:9159183
- SDG4: enables, IPI with BRX PMID:32612234
- AT1G10390: enables, IPI with RAE1 PMID:21189294
- AT1G48560: enables, IPI with FVE PMID:25600937
- NPR4: enables, IPI with AHBP-1B PMID:15634206; IPI with TGA6 PMID:15634206; IPI with OBF5 PMID:15634206; IPI with TGA3 PMID:15634206; 22 more
- NST1: enables, IPI with MYC2, MYC4 PMID:30242037
- FUS5 (Proteasome component (PCI) domain protein): enables, IPI with COP9 PMID:10330469; IPI with FUS6 PMID:10330469; IPI with EIF3E (occurs in nucleus; occurs in cytoplasm) PMID:11029466; IPI with FUS6 PMID:11854419; 6 more
- GALT1: enables, IPI with GMII PMID:23400704
- NAD-ME1: enables, IPI with NAD-ME2 PMID:20133948
- AT2G21420: enables, IPI with PYL4 PMID:31699847
- AT5G37450: enables, IPI with AT2G02780 PMID:29320478; IPI with AT5G63710 PMID:29320478
- FBA4 (Aldolase superfamily protein): enables, IPI with FBA8 PMID:21798944; IPI with FBA8 PMID:32612234
- AT1G69420: enables, IPI with BSK1 PMID:38315835
- DET3: enables, IPI with WNK8 PMID:16427632; IPI with WNK8 PMID:21798944
- ABCG11: enables, IPI with ABCG12 PMID:20870961; IPI with ABCG14 PMID:24112720; IPI with ABCG9 PMID:24112720
- NF-YB1: enables, IPI with CO (occurs in nucleus) PMID:17138697; IPI with NF-YC10 PMID:25490919; IPI with NF-YC8 PMID:28650476; IPI with NF-YC12 PMID:28650476; 3 more
- AT5G25280: enables, IPI with FER PMID:37977150; IPI with MYC2 PMID:39489485
- RGP3: enables, IPI with RGP1 PMID:21478444
- KIN11 (SNF1 kinase homolog 11): enables, IPI with PRL1 PMID:10220464; IPI with AKINBETA1 PMID:10417704; IPI with AT4G16360 PMID:10417704; IPI with SNF4 PMID:10929106; 36 more
- AT4G14730 (Bax inhibitor-1 family protein): enables, IPI with IRE1A PMID:29616060
- GILP: enables, IPI with LSD1 PMID:21526181
- SIB2: enables, IPI with WRKY25 PMID:21990940
- FRS5: enables, IPI with AT4G03250 PMID:28650476; IPI with UniProtKB:Q93Z68 PMID:28650476; IPI with AT3G24490 PMID:28650476; IPI with FRS3 PMID:28650476
- NAGS2: enables, IPI with TTG1 PMID:28650476
- REM1 (Transcriptional factor B3 family protein): enables, IPI with AT4G31615 PMID:31708954; IPI with AT5G60142 PMID:37171544
- SKD1: enables, IPI with EXT-like PMID:17468262; IPI with VPS46.2 PMID:19304934; IPI with SNF7.2 PMID:20663085; IPI with VPS20.1 PMID:20663085; 10 more
- AIRP2 (RING/U-box superfamily protein): enables, IPI with AT5G51110 PMID:28626006
- SR30: enables, IPI with AT3G63400 (occurs in nuclear speck) PMID:15166240
- AT5G17410: enables, IPI with SPC98 PMID:19509058
- iqd8: enables, IPI with MYB73 PMID:32612234
- BBM: enables, IPI with ANL2 PMID:25564655; IPI with ATML1 PMID:25564655; IPI with PDF2 PMID:25564655; IPI with HDG2 PMID:25564655; 5 more
- AT5G61890: enables, IPI with SOB3 PMID:24218605; IPI with ESC PMID:24218605
- RPT5B: enables, IPI with VAB1, HXK1 PMID:17081979; IPI with HXK1 PMID:17081979
- AKINBETA1: enables, IPI with KIN11 PMID:10417704; IPI with SNF4 PMID:17028154; IPI with SNF4 PMID:25736509; IPI with KIN10 PMID:25736509; 5 more
- AT5G63370: enables, IPI with AT1G29220 PMID:20706207; IPI with RCY1 PMID:20706207; IPI with AT3G24690 PMID:20706207; IPI with RS2Z33 PMID:23404887; 1 more
- AT2G20100: enables, IPI with AT1G03040 PMID:28650476; IPI with NRB4 (occurs in nucleus) PMID:29341856; IPI with AT1G03040 PMID:34007039; IPI with UNE12 PMID:34007039
- CAT1: enables, IPI with NDPK1 PMID:14581623
- TAP46: enables, IPI with ABI5 PMID:24357600
- AT1G77460: enables, IPI with CSI1 PMID:24368796; IPI with CEV1 PMID:24368796; IPI with CESA6 PMID:24368796

Identifier: GO:0005515
Synonyms: protein amino acid binding
Parent terms: is a binding
Child terms with annotated genes: SNARE binding (74); signaling receptor binding (118); calmodulin binding (188); profilin binding (2); cytoskeletal protein binding (357); transcription factor binding (44); phytochrome binding (4); enzyme binding (368); protein domain specific binding (98); clathrin binding (46); cyclin binding (2); GTP-dependent protein binding (3); heat shock protein binding (43); translation initiation factor binding (16); ubiquitin-like protein binding (90); GTPase activating protein binding (1); histone binding (98); identical protein binding (444); proteoglycan binding (1); phosphatidylinositol 3-kinase binding (2); S100 protein binding (1); dynein intermediate chain binding (3); virion binding (1); protein dimerization activity (722); calcium-dependent protein binding (1); protein kinase A binding (5); protein-folding chaperone binding (52); phosphoprotein binding (18); misfolded protein binding (3); translation elongation factor binding (3); preprotein binding (3); cullin family protein binding (28); modification-dependent protein binding (28)
